# BIOCARTA_RECK_PATHWAY

Organism: Homo sapiens
Source: MSigDB C2, Enrichment Map gene sets

Genes (8):
RECK, TIMP1, MMP14, MMP2, MMP9, HRAS, TIMP3, TIMP4
